RPL32P3 (Homo sapiens): relations recorded in curated interaction databases

RPL32P3 interacts with HNRNPL (BioGRID) [PMID 28611215].